Organism: Rattus norvegicus
Source: Rat Genome Database, Mammalian Phenotype annotations

Genes whose perturbation gives this phenotype (1):
- Ifnar1 (interferon alpha and beta receptor subunit 1): PMID:27999109

Phenotype: insulitis
a histological change in the islets of Langerhans characterized by edema and the infiltration of small numbers of white blood cells
Identifier: MP:0004031
Synonyms: intra-insulitis
Parent terms: is a pancreas inflammation
